lateral line primordium
Danio rerio, ZFIN single-gene phenotypes, by affected structure or process

Is a portion of tissue that migrates and deposits immature neuromasts and interneuromasts.

Identifier: ZFA:0000228
Synonyms: lateral line primordia; llp
Parent terms: is a portion of tissue; part of lateral line system
Child terms with annotated genes: posterior lateral line primordium (41)
Aspect: zebrafish anatomy

Genes whose perturbation gives this phenotype (4):
- mcf2lb (mcf.2 cell line derived transforming sequence-like b): (apical part of cell spatial pattern) mcf2lb<nl26/nl26>; zf106Tg/zf106Tg ZDB-PUB-240103-24; (apical part of cell decreased amount) mcf2lb<nl25/nl25>; zf106Tg/zf106Tg ZDB-PUB-240103-24; (apical part of cell spatial pattern) mcf2lb<nl25/nl25>; zf106Tg/zf106Tg ZDB-PUB-240103-24; 1 more
- itgb1b (integrin subunit beta 1b): (cell motility decreased process quality) itgb1b<sk110/sk110> ZDB-PUB-220216-26; (spatial pattern) itgb1b<sk110/sk110>; zf106Tg/zf106Tg ZDB-PUB-220216-26
- lamc1 (laminin subunit gamma 1): (deformed) lamc1<sa9866/sa9866>; zf106Tg/zf106Tg ZDB-PUB-220216-26
- yap1 (Yes1 associated transcriptional regulator): (decreased size) zf106Tg + MO4-tp53 + MO5-yap1 ZDB-PUB-140513-403

Further genes annotated to more specific terms (40):
ackr3b, amotl2a, anos1a, apc, atoh1a, canx, cd9b, cgnb, cldn7b, cxcl12a, cxcr4b, esr1, ext2, eya1, f11r.1, fbxo5, gpc4, hdac3, hoxb8a, il17rd, ildr1b, insm1a, itchb, kremen1, lef1,
lpar2b, meox1, mib1, ngfrb, phf8, prnprs3, prpf4, ret, rspo3, sema3d, shtn1, smpx, snai1b, tnfrsf19, wnk1b
